Organism: Rattus norvegicus
Source: miEAA, GO Annotations indirect mature

microRNAs (1):
- rno-miR-195-5p

microRNA set: positive regulation of endothelin production (GO:1904472)
